DPM1
Homo sapiens, Harmonizome dataset Pathway Commons Protein-Protein Interactions

dolichyl-phosphate mannosyltransferase polypeptide 1, catalytic subunit. Dolichol-phosphate mannose (Dol-P-Man) serves as a donor of mannosyl residues on the lumenal side of the endoplasmic reticulum (ER). Lack of Dol-P-Man results in defective surface expression of GPI-anchored proteins. Dol-P-Man is synthesized from GDP-mannose and dolichol-phosphate on the cytosolic side of the ER by the enzyme dolichyl-phosphate mannosyltransferase. Human DPM1 lacks a carboxy-terminal transmembrane domain and signal sequence and is regulated by DPM2. [provided by RefSeq, Jul 2008] (NCBI Entrez Gene Database, 8813)

Link: http://www.ncbi.nlm.nih.gov/gene/8813
Set type: interacting protein
Association: protein-protein associations from low-throughput or high-throughput protein-protein interaction data
Measurement: association by data aggregation

Genes (969):
YAF2, HUWE1, DUSP15, USP10, MTHFD2, PFDN2, CAPRIN1, ARID4B, ALPK3, CCM2L, PTBP1, YME1L1, YWHAZ, PLEKHH1, AUP1, HNF4A, RPL12, SPTLC1, ARID5B, RPL19, TBCD, TMED10, RPS27, PRG4, SERPINH1,
MATN4, SEC22B, MAGED2, DIRAS2, AGPS, PPP1CA, FANCM, MRPS34, ESYT2, PSMB5, DYNC1I2, LZTR1, MED16, RPN1, LMAN2, RUVBL2, MOGS, CROCC, CNTN5, LETM1, RSU1, RPL8, TOMM70, CLPP, RAD23B,
NIPSNAP1, FAM186B, LAMP1, HAX1, ABCE1, COMT, CDIPT, MYBBP1A, CHCHD3, SLC25A18, ARL1, DAD1, HNRNPDL, XPOT, SV2A, IPO13, RPSA, CLPB, EEF1G, GNB3, KIAA0319, TFRC, CACNA1G, DHRS7B, IPO4,
ASPH, MTA1, SRPRB, CCNC, ECPAS, YWHAQ, MED15, MED14, ERP44, DNAJB1, MAP3K1, RPL4, CCDC85C, SUCLG2, SMARCC1, PRKDC, RNGTT, GIGYF1, C4A, RNH1, TPH1, ST6GALNAC6, MRPL14, DHRS7, RAG1,
CYB5R3, TIMM23, HSPH1, PARVB, PGRMC1, FOXC2, AGK, MAT2A, CLPTM1, SCO2, SMC3, LGALS7B, DDX52, DNAJA2, MCM7, IRAK1, CCT5, DDX24, SGO2, POLR2A, PSMC4, PELO, HAUS5, TIMM13, PNKD,
DARS1, RBBP4, PREX2, RHOT2, GTF3C2, DIP2B, RPL22, RAB1B, HSD17B12, BRWD1, UQCRC1, GTF3C6, RPLP1, USP36, RPL18, RPL14, ZNF541, NDUFAF4, IPO8, ATAD3B, PSMB3, NUP205, ANLN, MED13L, FBXO6,
MTA2, MED8, TIMMDC1, DNAJA3, HK1, PSMC2, TPP1, XKRX, SHANK2, IQGAP3, TUFM, ST13, MARS1, ITGAL, ACTC1, SLC25A11, NCOR2, CALM1, RPL5, VIM, ZNG1F, HSP90AB1, AGPAT1, PABPC1, ZNF740,
UNC45A, DNAH8, GOLGA2, MRGBP, ATP6V1D, MAGED1, HSPBP1, ZC3H7B, XYLT1, CFAP91, TMEM131L, MED26, LMNA, TMEM205, TRAP1, NDUFS7, TMEM161A, DENND3, MED27, VKORC1, CCT4, EPRS1, SH3RF1, TNFRSF18, ZNF281,
PIKFYVE, DDX1, TTC1, CHCHD6, AFG3L2, HELLS, POLE, TUBB6, HDAC2, MYO5C, RFC3, TUBB3, TAGLN2, LMBR1, RPRD2, TRIM28, TUBG1, GTF3C4, FASN, P4HA1, TMED9, ARCN1, SPATA31H1, PCBP2, CSF1,
TRABD, CHTF18, OPHN1, CCT3, NOMO1, SDHA, GLUD1, MYO9A, MAST4, HACL2, PHGDH, RPL26, TM9SF2, PRR11, EMD, CEPT1, DNAJC11, PPP2CB, TNPO3, LMAN1, IRS4, RAB8A, FANCI, PTOV1, RARS1,
ARL8B, TNPO2, CCT7, POLG, MAP3K7, SYNJ2BP, TDG, GFPT1, CNNM3, SKP1, MICOS13, DHX58, SCAMP3, NDUFS1, ATP5PO, GANAB, HADHA, RPS21, GPAT4, MIDEAS, STT3B, FN1, H2BC14, RPLP0, MON2,
TRAK1, PSMD3, AASS, EIF3E, XRN1, PPP2R5E, SACS, PI4KA, HNRNPF, ZNF703, KPNA2, TIMM10, DNAJB6, ARFGEF2, XPO1, NAV3, H1-1, FBXW8, POLR2H, ADNP, COX5A, MGME1, HIGD1A, ALG1, NEK9,
MTDH, AP1G1, HNRNPK, PCNA, CNOT11, SHE, MRPS22, SLC25A12, RPS6, ABCB7, SPTLC2, ATP2A2, PRKAR2A, CLSTN1, RPS3A, PSMD4, RAB2A, RAB7A, CCN1, TNFRSF14, KALRN, RANBP1, CDK5RAP2, DDX47, ATP5MK,
SMC6, RBFA, TUBA1A, ELP1, SNX19, NUP210, LYPLAL1, LUZP1, OTUD4, SEC61B, NUP98, RAI14, FZR1, CTR9, PRKAR1B, UBA1, NDUFS2, SDF2L1, POLR2B, TOP2A, U2SURP, SMC2, NOP58, LGALS1, GNPAT,
SERBP1, VAC14, GID8, RFX7, RCN2, RPS7, AJAP1, CSTF1, SMTN, RUVBL1, SQOR, HNRNPA0, DYNC1H1, HSP90AA1, BAG2, RAB6A, H2AZ1, NUCLEOLIN, PDS5B, NPTX2, SHOC2, ADRM1, TUBB, BRF2, DNAJC7,
NUP153, ZMPSTE24, TUBB2A, RAB4A, SLC25A19, MTRF1, PML, UBR2, IQGAP2, TUBB4A, TARS2, NPR1, TOP1, NSDHL, HSD17B4, SNRNP200, ZZEF1, SCFD1, EP400, ERLIN2, COX6C, RAB5B, PYCR2, MCM4, EPHX1,
RAD23A, CERS1, SRP68, RPS14, RPL15, MLF2, TMPRSS11A, ALDH1B1, STOML2, FZD10, NONO, RHOT1, PALD1, LBX2, CFL1, UBC, RBBP7, POLR3A, NAIP, PPP6R3, TSC22D1, HSPB1, SDF4, SEC11C, DDX3X,
TCP1, IGF2BP2, CLPX, RFC2, HSPA1B, STT3A, UBE2S, MYO18A, HLA-C, RDH11, MAGI1, ATP5MG, PPIP5K2, BPTF, SACM1L, CDK19, POLDIP2, VCP, OSGEP, KLHDC2, EHHADH, IPO9, SLC2A1, PSMC3, SFXN1,
HSPA8, GSK3B, CEP170, MAP1A, IMPDH2, TP53, ABCA1, IDH3A, KARS1, ATP5PD, CDC42EP1, RIMS2, ERBIN, ACSL1, DENND6B, PSMD6, PPT1, IL1B, PHF6, RPL26L1, SYNGR1, KCNG3, PTP4A3, GDPD1, SLIT2,
RRP1B, NUP133, MIB1, MRTFA, CPSF2, SLC25A10, PPP2R1B, RPL7, ATP5MF, SARS1, E2F1, NUP93, HNRNPM, PRPF8, PCBP1, CALCOCO2, FRMPD4, HNRNPH1, MED24, KPNA4, CKAP4, ZBTB16, TTI1, DPM3, FERMT3,
RPL23A, UBTF, ATP1B3, CIAO1, PSMA3, SLC25A33, MYO9B, CHAF1B, NDUFS3, PDLIM4, PHB1, HSPA6, UFL1, RPN2, PSMA2, PLOD3, ARFGAP1, PPA2, DIMT1, NCOR1, PSMA5, WDR77, FANCD2, PTRH2, TRIP13,
VDAC2, ACACB, MUC5AC, NDUFAF3, ASS1, VAT1, COPG2, ALYREF, PTGES2, NDUFA13, RPL36, POP4, PLK1, MAX, ETFA, OSBPL8, BCR, CDV3, TUBGCP2, MBD3, SSR1, EFTUD2, TXN, H2BC13, TM9SF4,
FBXW7, BCAP31, RAB10, LRP1B, TECR, EIF3H, BRD10, DDX20, DPM2, STAT2, UQCRC2, ZNF568, PSME4, DDOST, RPP30, PPP2R3B, MED13, TMED2, CCDC124, IPO7, BSG, FOXK2, MFHAS1, SLC25A5, XPO5,
DNAJA1, ACACA, HSPA4L, KANK2, PRRC2A, STAT3, MED29, BZW1, ARL8A, RAB14, SCCPDH, DHCR7, ERCC3, MAD2L1, COPG1, COXFA4, CLEC11A, SLC1A5, IL16, SLC25A13, NDUFA5, HASPIN, MSH6, ABCB1, MUC3A,
ACSL3, PHB2, MSH3, HSPD1, ZC3H18, ATP5PF, RFT1, MED17, ATP5F1D, PSMA4, RANBP9, DDX6, HNRNPC, DYNC1LI2, COX4I1, PGAM5, RPS2, SNRPF, RPL24, ZFHX3, APMAP, HECTD1, MED20, RALGAPA1, ZNF121,
HDAC1, STUB1, SMYD4, SQSTM1, CAVIN3, NOMO3, FAF2, NAP1L1, PFKP, AHNAK, HOXA10, SLC25A6, FOSL2, EPC1, RPS16, CSMD2, IMMT, CDC26, STAT1, TNR, ARF4, TUBA1C, SLC16A1, LRRC59, CIP2A,
SLC25A4, PGRMC2, MCF2L2, WDFY3, WDR6, HM13, SLC7A5, RPS28, H2AC4, SLC3A2, CBFB, TMX1, MED23, DACT1, CLN6, PSMC6, SSR3, ALDH3A2, GTF3C3, ESYT1, IFIH1, FBL, AHNAK2, EIF3I, EIF3B,
NRDC, SF3B3, H3-3A, GTF3C5, TEX2, SLC25A1, AKAP8L, STIP1, RBM10, CYB5B, CYP51A1, ADAMTS20, RPL6, ACTB, ELFN1, PARP1, DYNC1LI1, RBFOX2, DNAJA4, SUCLA2, LOX, TUBA1B, HEATR1, SMARCA5, LARS1,
PPP2R5C, LIMS2, AURKB, RPL23, TMEM109, HYOU1, ELOB, TNPO1, PSMB4, PRPF6, RPL3, MYO1D, UBE3C, RAD50, YWHAG, NCLN, CEP55, ARFGEF1, VAPA, ETV3, MDN1, MAPKAP1, ATP5F1A, BAX, PPP2CA,
ZBTB18, ATR, RPLP2, WRNIP1, TUBA4A, MED25, PSMC5, VDAC1, CSE1L, RFC5, KLF10, RPL35, S100A11, CTBP1, TMEM33, GTF3C1, YWHAB, CCT8, POLD1, ATM, USP7, KPNB1, RPL21, WIPF1, GATAD2A,
C1QBP, TRABD2A, JUN, LONP1, PADI2, CCDC47, COPB1, UBA52, HADHB, FOXK1, RPS27L, LRPPRC, PLOD2, KIF20B, TTC27, PKM, RAB5C, MED12L, HNRNPD, CANX, RAB11FIP5, RAF1, NDUFA8, SSR4, TRAFD1,
FDFT1, ETV6, TENM2, RPL31, PHLDA3, CLN3, ABCA9, CDK1, SRSF2, PPP6C, RRM1, MAP3K5, SMC1A, ACTL6A, MMS19, YWHAE, ILK, NPC1L1, SRP72, FAM117B, CNOT4, KMT2A, ACOT8, TUBB2B, ARG1,
EEF2, PSMA1, CYBA, SYNE1, KRTCAP2, TBC1D15, RANBP2, ATP2B4, SUCLG1, DYNLRB1, MLLT11, CYP2U1, ATXN10, DHX15, TAF2, CPT2, ATP5PB, BUB1, SMC4, CHP1, HOXB5, OBSCN, M6PR, CCT6A, SLC25A3,
EXOSC1, KIF12, LAGE3, LIMS1, CALD1, PTPN14, UQCRFS1, EIF2S1, PCYOX1, TBL2, TMPO, EIF4ENIF1, PHF20, NOMO2, BAHCC1, TRRAP, ELOC, TRPM1, PSMC1, XRCC5, ZBTB40, CENPV, ATXN2L, MAP7D1, GCDH,
DDX51, NLRX1, ABHD12, MED9, TNS2, CLCC1, TRMT1L, PSMA7, ATP5F1B, PSMD2, KDELR2, SIPA1L3, MAGEB10, SPAG5, COPB2, RUNX2, IARS1, FRMD6, IDH3B, ARHGEF2, ZNF106, PSMB1, PPP2R1A, ATP5F1C, IGF2BP1,
SLC25A22, SEC61A1, EEF1B2, FKBP8, COX17, COPA, ABRA, LPCAT1, ATAD3A, TAF1, IDH3G, AIFM2, OAT, PTPN1, SLC25A21, PITX2, GEMIN5, DNAJB11, RPS4X, GTF2I, SAMD9L, FLNA, SLC37A4, EIF4A1, FAM162A,
BICRA, USP48, DDB1, HSPA4, RBM39, PDHA2, RUNX1, TUBB4B, TIMM50, RTN4, MYC, SETX, SNRPD2, CCT2, RAB11A, PARVA, CHD4, PLA2G4A, MED4, MTX1, BMI1, AP4B1, FAR1, ATP1A1, ACSL4,
RDH13, HACD3, RPL27, GPR158, ZNF354B, RHBDD2, RPL29, INSM1, CAD, RPL17, SBNO2, GCN1, AKAP8, HCFC2, FASTKD1, MTNR1A, MED12, MCTP2, HIRA, MSH2, RAB21, ALDH18A1, AIFM1, GABRR1, RPL13,
VAMP3, PGD, TOMM22, ZNF586, YBX1, QPCTL, NFIL3, THOC2, B3GNT1, LCN12, XRCC6, TOR1AIP1, UBE2C, NOP56, DNAJB12, MAIP1, SLC39A7, CLTA, C3
